Gene list: kda
Species: Homo sapiens
Database: Harmonizome dataset GeneRIF Biological Term Annotations
Set type: biological term
Association: gene-biological term associations from literature-supported statements describing functions of genes
Measurement: association by literature curation

Genes (248):
A1BG, AAAS, ACACA, ACAN, ACE, ACHE, ACTA1, ACTN2, ACTN3, ADAMTS4, ADIPOQ, AHSG, AKAP13, AKT1, APOB, APOH, APP, BACE1, BCHE, BCL2, BIRC6, BLNK, BMX, BPIFA1, BRMS1,
CACNA1A, CARD8, CASP10, CASP3, CBL, CCNB1, CCND1, CD109, CD247, CDH1, CDH3, CEP20, CFH, CLIC1, CNMD, COCH, COL1A1, COL4A1, COMT, CP, CPN1, CPP, CPSF6, CST3, CTSD,
CXCL10, CXCL12, CXCR4, CYB5B, DBNL, DICER1, DRD2, DUSP23, ECRG4, EGFR, ELF1, EPB41, ERBB3, ERCC6, ESR2, FGF2, FHIT, FKBP1A, FLT3, FN1, FOLR1, FURIN, GAA, GFER, GGPS1,
GH1, GJA1, GJA5, GJB1, GJC1, GKN2, GLB1, GLUL, GNA15, GNLY, GOLGA4, GPHN, GRIN1, GSN, GTF2H1, HGF, HOOK3, HP, HPSE, HSP90AA1, HSPA1A, HSPA4, HSPA5, HSPB1, HTRA1,
IFNG, IL1B, IL2RG, ILK, IRF3, IRS1, ITGA3, ITIH4, KAT5, KCNH2, KIF5B, KIR2DL3, KIR2DS2, KIRREL2, LAT, LCP2, LDLR, LHCGR, LMAN2L, LRIG2, LRRC26, LSM10, LUZP6, MAPK1, MAPT,
MATN3, MBP, MED25, MEP1B, MET, MID1IP1, MMP14, MMP25, MMP7, MMP9, MSLN, NAAA, NACA, NCAM1, NDC80, NDUFAF2, NEWENTRY, NFASC, NR2C1, NR2C2, NRBF2, NRL, NUDT6, NUP153, NUP62,
NXF1, OCRL, OLR1, P2RY12, PAG1, PALLD, PANK2, PANX3, PARP1, PCNA, PCSK9, PER3, PGR, PHETA1, PHETA2, PI4KA, PIK3R1, PIM1, PINK1, PLAU, PLK1, POLE, POLL, POLM, PRELP,
PREX2, PRKCE, PRL, PRNP, PSEN1, PSME4, PTBP1, PTGS2, PTMA, PTN, PTPN22, QPCT, RAPH1, RELA, RELN, RET, RFC1, RNF20, ROR1, RPSA, RUNX1, RUNX1T1, RYR3, SAA1, SEC22A,
SELE, SERPING1, SH3KBP1, SHH, SIRT3, SKAP2, SLC9B1, SNAP25, SNCA, SNRNP70, SOST, SPI1, SPTAN1, SPTLC1, SPTLC2, SPTLC3, STAT3, STAT5A, STN1, STS, STUB1, STX1A, SUMO1, SYT1, SYT2,
TAB2, TBK1, TCHP, TERT, TGFBR2, TGFBR3, TGM2, TIMP1, TMEM70, TNF, TP53, TP63, TPST1, TSPO, TXNDC17, UCHL1, VAMP3, VIL1, VWF, WASH6P, YBX1, YIPF3, ZG16B
